# Endocarditis

Organism: Homo sapiens
Source: Enrichr library PheWeb 2019
Set type: genes mapped to variants associated with a trait
Resource: http://pheweb.sph.umich.edu/

Genes (21):
GSK3B, KAZN, IRX3, ADGRL3, NPVF, CFAP91, CCDC126, ERICH1, DEPDC1, MAP3K7, B3GAT2, DOCK3, RP11-62N21.1, MAP4K3, PLEKHM3, ZNF407, CFL2, RYBP, PTPRU, GPR156, AK2
